Gene set: Diseases Associated With Visual Transduction R-HSA-2474795
Species: Homo sapiens
Database: Enrichr library Reactome 2022
Set type: genes taking part in a curated pathway
Resource: https://reactome.org/download-data

Genes (13):
- ABCA4 (ATP binding cassette subfamily A member 4)
- LRAT (lecithin retinol acyltransferase)
- NAPEPLD (N-acyl phosphatidylethanolamine phospholipase D)
- OPN1LW (opsin 1, long wave sensitive)
- OPN1MW3 (opsin 1, medium wave sensitive 3)
- OPN1SW (opsin 1, short wave sensitive)
- RBP1 (retinol binding protein 1)
- RBP4 (retinol binding protein 4)
- RDH12 (retinol dehydrogenase 12)
- RDH5 (retinol dehydrogenase 5)
- RLBP1 (retinaldehyde binding protein 1)
- STRA6 (signaling receptor and transporter of retinol STRA6)
- TTR (transthyretin)
